Organism: Mus musculus
Source: Mouse Genome Informatics, Mammalian Phenotype annotations of single-gene genotypes

Genes whose perturbation gives this phenotype (3):
- Pdx1 (pancreatic and duodenal homeobox 1): Pdx1<tm2Cvw>/Pdx1<tm2Cvw> PMID:16418487
- Sox11 (SRY (sex determining region Y)-box 11): Sox11<tm1Weg>/Sox11<tm1Weg> PMID:15254231
- Ahr (aryl-hydrocarbon receptor): Ahr<tm1Gonz>/Ahr<tm1Gonz> PMID:9396142

Further genes annotated to more specific terms (9):
- Foxl1 (forkhead box L1)
- Gata3 (GATA binding protein 3)
- Gdnf (glial cell line derived neurotrophic factor)
- Irag1 (inositol 1,4,5-triphosphate receptor associated 1)
- Nos1 (nitric oxide synthase 1, neuronal)
- Npr2 (natriuretic peptide receptor 2)
- Ppt2 (palmitoyl-protein thioesterase 2)
- Prkg1 (protein kinase, cGMP-dependent, type I)
- Spdef (SAM pointed domain containing ets transcription factor)

Phenotype: abnormal stomach pyloric region morphology
any structural anomaly of the stomach tissue region surrounding and controlling the distal outlet of the stomach, which opens into the duodenum
Identifier: MP:0010785
Parent terms: is a abnormal stomach morphology
Child terms with annotated genes: pyloric stenosis (4); abnormal pyloric sphincter morphology (5); abnormal stomach pyloric antrum morphology (1); abnormal pyloric gastric gland morphology (2)
